# regulation of mitochondrial depolarization

Organism: Homo sapiens
Source: Harmonizome dataset GO Biological Process Annotations 2025
Set type: biological process
Association: gene-biological process associations from curated gene annotations
Measurement: association by literature curation

Any process that modulates the frequency, rate or extent of the change in the membrane potential of the mitochondria from negative to positive. (Gene Ontology, GO_0051900)

Genes (12):
- ABCD1 (ATP binding cassette subfamily D member 1)
- BCL2 (BCL2 apoptosis regulator)
- DCN (decorin)
- FBF1 (Fas binding factor 1)
- FZD9 (frizzled class receptor 9)
- IFI6 (interferon alpha inducible protein 6)
- KDR (kinase insert domain receptor)
- LRRK2 (leucine rich repeat kinase 2)
- MLLT11 (MLLT11 transcription factor 7 cofactor)
- MYOC (myocilin)
- RACK1 (receptor for activated C kinase 1)
- SRC (SRC proto-oncogene, non-receptor tyrosine kinase)

Link: http://amigo.geneontology.org/amigo/term/GO:0051900
